telomere maintenance
Candida albicans SC5314, Gene Ontology annotations

Any process that contributes to the maintenance of proper telomeric length and structure by affecting and monitoring the activity of telomeric proteins, the length of telomeric DNA and the replication and repair of the DNA. These processes includes those that shorten, lengthen, replicate and repair the telomeric DNA sequences.

Identifier: GO:0000723
Parent terms: is a DNA metabolic process; is a telomere organization
Child terms with annotated genes: telomere maintenance via recombination (1); telomere maintenance via telomere lengthening (8); telomere capping (5)
Aspect: biological process
Evidence codes: IBA biological aspect of ancestor; IEA electronic annotation; IMP mutant phenotype

Genes annotated directly (4):
- CAALFM_CR00060CA (uncharacterized protein): acts upstream of or within, IEA | involved in, IBA
- CAS1 (ATP-dependent DNA helicase): acts upstream of or within, IMP PMID:21886818 | involved in, IBA
- RAD52 (recombinase): acts upstream of or within, IMP PMID:15306020; IEA | involved in, IBA
- RAP1 (DNA-binding transcription factor): acts upstream of or within, IMP PMID:20008550

Genes annotated directly: acts upstream of or within, IEA (4):
SMT3, RAD51, DDC1, RFA1

Genes annotated directly: involved in, IBA (9):
CAALFM_C105380CA, MEC1, MEC3, MRE11, PIF1, PSO2, RAD59, TEL1, YKU80

Further genes annotated to more specific terms (9):
CDC13 TERT EST3 TEN1 TBF1 STN1 EST1 CR_05370W_A RAD50
